# Ep300 (E1A binding protein p300) (part 5 of 5)

Organism: Mus musculus
Source: TFLink, small- and large-scale evidence

Targets, continued:
Smpd5, Smpdl3a, Smpdl3b, Sms, Smtn, Smtnl1, Smtnl2, Smu1, Smurf1, Smurf2, Smyd1, Smyd2, Smyd3, Smyd4, Smyd5, Snai1, Snai2, Snai3, Snap23, Snap25, Snap29, Snap47, Snap91, Snapc1, Snapc2,
Snapc3, Snapc4, Snapc5, Snapin, Snca, Sncaip, Sncb, Sncg, Snd1, Sned1, Snf8, Snhg11, Snhg16, Snip1, Snn, Snorc, Snph, Snrk, Snrnp200, Snrnp25, Snrnp27, Snrnp35, Snrnp40, Snrnp48, Snrnp70,
Snrpa, Snrpa1, Snrpb, Snrpb2, Snrpc, Snrpd1, Snrpd2, Snrpd3, Snrpe, Snrpf, Snrpg, Snrpn, Snta1, Sntb1, Sntb2, Sntg1, Sntg2, Sntn, Snu13, Snupn, Snurf, Snw1, Snx1, Snx10, Snx11,
Snx12, Snx13, Snx14, Snx15, Snx16, Snx17, Snx18, Snx19, Snx2, Snx20, Snx21, Snx22, Snx24, Snx25, Snx27, Snx29, Snx3, Snx30, Snx32, Snx33, Snx4, Snx5, Snx6, Snx7, Snx8,
Snx9, Soat1, Soat2, Sobp, Socs1, Socs2, Socs3, Socs4, Socs5, Socs6, Socs7, Sod1, Sod2, Sod3, Sohlh2, Son, Sorbs1, Sorbs2, Sorbs3, Sorcs1, Sorcs2, Sord, Sorl1, Sort1, Sos1,
Sos2, Sostdc1, Sowahb, Sowahc, Sox11, Sox12, Sox13, Sox14, Sox15, Sox17, Sox18, Sox21, Sox30, Sox4, Sox5, Sox6, Sox7, Sox8, Sox9, Sp1, Sp100, Sp110, Sp140, Sp140l2, Sp2,
Sp3, Sp4, Sp5, Sp6, Sp7, Spa17, Spaar, Spaca6, Spaca7b, Spaca9, Spag1, Spag16, Spag4, Spag5, Spag6, Spag7, Spag8, Spag9, Sparc, Spart, Spast, Spata1, Spata13, Spata17, Spata18,
Spata19, Spata2, Spata20, Spata22, Spata24, Spata2l, Spata3, Spata31, Spata31d1a, Spata31d1e, Spata31e2, Spata31f1a, Spata32, Spata33, Spata4, Spata45, Spata6, Spata6l, Spata7, Spats1, Spats2, Spats2l, Spc24, Spc25, Spcs1,
Spcs2, Spcs3, Spdef, Spdl1, Spdya, Spdye4a, Spdye4b, Specc1, Specc1l, Speer1d, Speer4e2, Spef1, Spef1l, Spef2, Speg, Spem1, Spesp1, Spg11, Spg21, Spg7, Sphk1, Sphk2, Sphkap, Spi1, Spib,
Spic, Spice1, Spidr, Spin1, Spin4, Spindoc, Spink10, Spink2, Spink4, Spink5, Spint1, Spint2, Spire1, Spire2, Spmap2, Spmap2l, Spmip1, Spmip10, Spmip11, Spmip2, Spmip6, Spmip7, Spmip8, Spn, Spns1,
Spns2, Spns3, Spo11, Spocd1, Spock1, Spock2, Spock3, Spon1, Spon2, Spop, Spopl, Spout1, Spp1, Spp2, Sppl2a, Sppl2b, Sppl3, Spr, Spred1, Spred2, Spred3, Spring1, Sprn, Sprtn, Spry1,
Spry2, Spry4, Spryd3, Spryd4, Spryd7, Spsb1, Spsb2, Spsb3, Spsb4, Spta1, Sptan1, Sptb, Sptbn1, Sptbn4, Sptlc1, Sptlc2, Sptssa, Sptssb, Spty2d1, Spz1, Sqle, Sqor, Sqstm1, Sra1, Srarp,
Srbd1, Src, Srcap, Srcin1, Srd5a1, Srd5a2, Srd5a3, Srebf1, Srebf2, Srek1ip1, Srf, Srfbp1, Srgap1, Srgap2, Srgap3, Srgn, Sri, Srl, Srm, Srms, Srp14, Srp19, Srp68, Srp72, Srp9,
Srpk1, Srpk2, Srpk3, Srpra, Srprb, Srpx2, Srr, Srrd, Srrm1, Srrm2, Srrm3, Srrm4, Srrt, Srsf1, Srsf10, Srsf11, Srsf12, Srsf2, Srsf3, Srsf4, Srsf5, Srsf6, Srsf7, Srsf9, Srxn1,
Ss18, Ss18l1, Ss18l2, Ssb, Ssbp1, Ssbp2, Ssbp3, Ssbp4, Ssc4d, Ssc5d, Ssh1, Ssh2, Ssh3, Ssmem1, Ssna1, Sspn, Sspo, Ssr1, Ssr2, Ssr3, Ssr4, Ssrp1, Sst, Sstr2, Sstr3,
Sstr5, Ssu2, Ssu72, Ssx2ip, St13, St14, St18, St3gal1, St3gal2, St3gal3, St3gal4, St3gal5, St3gal6, St6gal1, St6gal2, St6galnac1, St6galnac2, St6galnac3, St6galnac4, St6galnac5, St6galnac6, St7, St7l, St8sia1, St8sia2,
St8sia3, St8sia4, St8sia5, St8sia6, Stab1, Stab2, Stac, Stac2, Stac3, Stag1, Stag2, Stag3, Stam, Stam2, Stambp, Stambpl1, Stap1, Stap2, Stard10, Stard13, Stard3, Stard3nl, Stard4, Stard5, Stard6,
Stard7, Stard8, Stard9, Stat3, Stat5a, Stat5b, Stat6, Stau1, Stau2, Stbd1, Stc1, Stc2, Steap1, Steap2, Steap3, Steap4, Stfa1, Stfa2, Stfa2l1, Stfa3, Stil, Stim1, Stim2, Stimate, Sting1,
Stip1, Stk10, Stk11, Stk11ip, Stk16, Stk17b, Stk24, Stk25, Stk26, Stk3, Stk31, Stk32a, Stk32b, Stk32c, Stk33, Stk35, Stk36, Stk38, Stk38l, Stk39, Stk4, Stk40, Stkld1, Stmn1, Stmn2,
Stmn4, Stn1, Stom, Stoml1, Stoml2, Stoml3, Ston1, Ston2, Stox1, Stox2, Stpg1, Stpg2, Stra6, Stra6l, Stra8, Strada, Stradb, Strap, Strbp, Strip1, Strip2, Strit1, Strn, Strn3, Strn4,
Stt3a, Stt3b, Stub1, Stum, Stx11, Stx12, Stx16, Stx17, Stx18, Stx19, Stx1a, Stx1b, Stx2, Stx3, Stx4a, Stx5a, Stx6, Stx7, Stx8, Stxbp1, Stxbp2, Stxbp3, Stxbp4, Stxbp5, Stxbp5l,
Stxbp6, Styk1, Styx, Styxl1, Styxl2, Sub1, Sucla2, Suclg1, Suclg2, Sucnr1, Suco, Suds3, Sufu, Sugct, Sugp1, Sugp2, Sugt1, Sulf1, Sulf2, Sult1a1, Sult1d1, Sult2a8, Sult2b1, Sult4a1, Sult5a1,
Sult6b1, Sult6b2, Sumf1, Sumf2, Sumo1, Sumo2, Sumo3, Sun1, Sun2, Sun3, Suox, Supt16, Supt20, Supt3, Supt4a, Supt5, Supt6, Supt7l, Supv3l1, Surf1, Surf2, Surf4, Surf6, Susd1, Susd2,
Susd3, Susd4, Susd6, Suv39h1, Suv39h2, Suz12, Sv2a, Sv2c, Sval1, Sval2, Svbp, Svil, Svip, Svop, Svopl, Swap70, Swi5, Swsap1, Swt1, Syap1, Sybu, Syce1, Syce1l, Syce2, Syce3,
Sycp1, Sycp2, Syde1, Syde2, Syf2, Syk, Sympk, Syn1, Syn2, Syn3, Sync, Syncrip, Syndig1, Syndig1l, Syne1, Syne2, Syne3, Syne4, Syngap1, Syngr1, Syngr2, Syngr4, Synj1, Synj2, Synj2bp,
Synm, Synpo, Synpo2, Synpo2l, Synrg, Syp, Sypl1, Sypl2, Sys1, Syt1, Syt11, Syt12, Syt14, Syt15, Syt16, Syt17, Syt2, Syt3, Syt4, Syt5, Syt7, Syt8, Syt9, Sytl1, Sytl2,
Sytl3, Syvn1, Szrd1, Szt2, T, Taar7a, Taar7e, Taar7f, Taar9, Tab1, Tab2, Tab3, Tac1, Tac4, Tacc1, Tacc2, Tacc3, Taco1, Tada1, Tada2a, Tada2b, Tada3, Taf1, Taf10, Taf11,
Taf12, Taf13, Taf15, Taf1a, Taf1b, Taf1c, Taf1d, Taf3, Taf4, Taf4b, Taf5, Taf5l, Taf6, Taf6l, Taf7, Taf7l, Taf7l2, Taf8, Taf9, Taf9b, Tafa2, Tafa3, Tafa4, Tafa5, Tagap,
Tagln, Tagln2, Tagln3, Tal1, Tal2, Taldo1, Tamalin, Tamm41, Tanc1, Tanc2, Tango2, Tango6, Tank, Taok1, Taok2, Taok3, Tap1, Tap2, Tapbp, Tapbpl, Tapt1, Tarbp1, Tarbp2, Tardbp, Tarm1,
Tars1, Tars2, Tars3, Tas1r1, Tas2r113, Tas2r138, Tas2r40, Tas2r41, Tasl2, Tasor, Tasor2, Tasp1, Tat, Tatdn1, Tatdn2, Tatdn3, Tax1bp1, Tax1bp3, Taz, Tbata, Tbc1d1, Tbc1d10a, Tbc1d10b, Tbc1d10c, Tbc1d12,
Tbc1d13, Tbc1d14, Tbc1d15, Tbc1d16, Tbc1d17, Tbc1d19, Tbc1d2, Tbc1d20, Tbc1d22a, Tbc1d22b, Tbc1d23, Tbc1d24, Tbc1d25, Tbc1d2b, Tbc1d30, Tbc1d31, Tbc1d32, Tbc1d4, Tbc1d5, Tbc1d7, Tbc1d8, Tbc1d8b, Tbc1d9, Tbc1d9b, Tbca,
Tbcb, Tbcc, Tbccd1, Tbcd, Tbce, Tbcel, Tbck, Tbk1, Tbkbp1, Tbl1x, Tbl1xr1, Tbl2, Tbl3, Tbp, Tbpl1, Tbr1, Tbrg1, Tbrg4, Tbx10, Tbx15, Tbx18, Tbx19, Tbx20, Tbx21, Tbx3,
Tbx5, Tbx6, Tbxa2r, Tbxas1, Tc2n, Tcaf1, Tcaf2, Tcaim, Tcam1, Tcap, Tcea1, Tcea2, Tcea3, Tceal1, Tceal3, Tceal8, Tceal9, Tceanc, Tceanc2, Tcerg1, Tcf12, Tcf15, Tcf19, Tcf21, Tcf23,
Tcf24, Tcf25, Tcf3, Tcf4, Tcf7, Tcf7l2, Tchp, Tcim, Tcirg1, Tcl1, Tcl1b1, Tcn2, Tcof1, Tcp1, Tcp11, Tcp11l1, Tcp11l2, Tcta, Tcte2, Tctn1, Tctn3, Tdg, Tdh, Tdo2, Tdp1,
Tdp2, Tdpoz2, Tdpoz4, Tdrd1, Tdrd12, Tdrd3, Tdrd5, Tdrd6, Tdrd7, Tdrd9, Tdrkh, Tdrp, Tead2, Tead3, Tec, Tecpr1, Tecpr2, Tecr, Tecrl, Tecta, Tedc1, Tedc2, Teddm2, Tef, Tefm,
Tek, Tekt1, Tekt2, Tekt3, Tekt5, Tektl1, Telo2, Ten1, Tenm1, Tenm2, Tenm3, Tenm4, Tent2, Tent4a, Tent4b, Tent5a, Tent5b, Tent5c, Tent5d, Tep1, Tepsin, Terb1, Terb2, Terf1, Terf2,
Terf2ip, Tert, Tesc, Tescl, Tesk1, Tesk2, Tesmin, Tespa1, Tet1, Tet2, Tet3, Tex10, Tex12, Tex14, Tex15, Tex19.1, Tex2, Tex21, Tex22, Tex26, Tex261, Tex264, Tex29, Tex30, Tex44,
Tex46, Tex48, Tex53, Tex54, Tex9, Tfam, Tfap2b, Tfap2c, Tfap4, Tfb1m, Tfb2m, Tfcp2, Tfcp2l1, Tfdp1, Tfdp2, Tfe3, Tfeb, Tfec, Tff1, Tff2, Tfg, Tfip11, Tfpi, Tfpt, Tfr2,
Tfrc, Tg, Tgds, Tgfa, Tgfb1, Tgfb1i1, Tgfb2, Tgfb3, Tgfbi, Tgfbr1, Tgfbr2, Tgfbr3, Tgfbr3l, Tgfbrap1, Tgif1, Tgif2, Tgm1, Tgm2, Tgm3, Tgm6, Tgoln1, Tgs1, Tgtp1, Tgtp2, Tha1,
Thada, Thap1, Thap11, Thap12, Thap2, Thap3, Thap4, Thap7, Thbd, Thbs1, Thbs3, Thbs4, Them4, Them6, Them7, Themis, Themis2, Thg1l, Thnsl1, Thnsl2, Thoc1, Thoc2, Thoc2l, Thoc3, Thoc6,
Thoc7, Thop1, Thpo, Thra, Thrap3, Thrb, Thrsp, Thsd1, Thsd4, Thsd7a, Thsd7b, Thtpa, Thumpd1, Thumpd2, Thumpd3, Thy1, Thyn1, Tia1, Tial1, Tiam1, Tiam2, Ticam1, Ticam2, Ticrr, Tie1,
Tifa, Tifab, Tigar, Tigd2, Tigd3, Tigd4, Tigd5, Tigit, Timcc, Timd2, Timeless, Timm10, Timm10b, Timm13, Timm17a, Timm17b, Timm21, Timm22, Timm23, Timm29, Timm44, Timm50, Timm8a1, Timm8a2, Timm8b,
Timm9, Timmdc1, Timp1, Timp2, Timp3, Timp4, Tinag, Tinagl1, Tinf2, Tiparp, Tipin, Tiprl, Tirap, Tjap1, Tjp1, Tjp2, Tjp3, Tk1, Tk2, Tkfc, Tkt, Tktl2, Tlcd1, Tlcd2, Tlcd3a,
Tlcd3b, Tlcd4, Tlcd5, Tldc2, Tle1, Tle2, Tle3, Tle4, Tle5, Tle6, Tlk1, Tlk2, Tll2, Tln1, Tln2, Tlnrd1, Tlr1, Tlr11, Tlr12, Tlr13, Tlr2, Tlr3, Tlr4, Tlr5, Tlr6,
Tlr7, Tlr8, Tlr9, Tlx2, Tm2d1, Tm2d2, Tm2d3, Tm4sf1, Tm4sf19, Tm4sf5, Tm6sf1, Tm6sf2, Tm7sf2, Tm7sf3, Tm9sf1, Tm9sf2, Tm9sf3, Tm9sf4, Tma16, Tma7, Tmbim1, Tmbim4, Tmbim6, Tmbim7, Tmc3,
Tmc4, Tmc6, Tmc7, Tmc8, Tmcc1, Tmcc2, Tmcc3, Tmco1, Tmco4, Tmco6, Tmed1, Tmed10, Tmed2, Tmed3, Tmed4, Tmed5, Tmed6, Tmed7, Tmed8, Tmed9, Tmeff1, Tmeff2, Tmem100, Tmem101, Tmem106a,
Tmem106b, Tmem106c, Tmem107, Tmem108, Tmem109, Tmem11, Tmem115, Tmem116, Tmem117, Tmem119, Tmem120a, Tmem120b, Tmem121, Tmem121b, Tmem123, Tmem125, Tmem126a, Tmem126b, Tmem127, Tmem128, Tmem129, Tmem130, Tmem131, Tmem131l, Tmem132a,
Tmem132b, Tmem132c, Tmem132e, Tmem135, Tmem138, Tmem140, Tmem141, Tmem143, Tmem144, Tmem147, Tmem14a, Tmem14c, Tmem150a, Tmem150b, Tmem150c, Tmem151a, Tmem151b, Tmem154, Tmem156, Tmem158, Tmem160, Tmem161a, Tmem161b, Tmem163, Tmem164,
Tmem165, Tmem167, Tmem167b, Tmem168, Tmem169, Tmem170, Tmem170b, Tmem171, Tmem175, Tmem176a, Tmem176b, Tmem177, Tmem178, Tmem178b, Tmem179, Tmem179b, Tmem18, Tmem181a, Tmem182, Tmem183a, Tmem184a, Tmem184b, Tmem184c, Tmem185a, Tmem185b,
Tmem186, Tmem19, Tmem191, Tmem192, Tmem196, Tmem198, Tmem198b, Tmem200b, Tmem200c, Tmem201, Tmem203, Tmem204, Tmem205, Tmem207, Tmem208, Tmem209, Tmem212, Tmem214, Tmem215, Tmem216, Tmem217, Tmem217b, Tmem218, Tmem219, Tmem220,
Tmem221, Tmem222, Tmem223, Tmem229a, Tmem229b, Tmem230, Tmem231, Tmem232, Tmem233, Tmem234, Tmem236, Tmem237, Tmem238, Tmem238l, Tmem239, Tmem240, Tmem242, Tmem243, Tmem245, Tmem247, Tmem248, Tmem25, Tmem252, Tmem253, Tmem255a,
Tmem256, Tmem258, Tmem259, Tmem26, Tmem260, Tmem263, Tmem265, Tmem266, Tmem267, Tmem268, Tmem270, Tmem271rt, Tmem273, Tmem275, Tmem278, Tmem33, Tmem35b, Tmem37, Tmem38a, Tmem38b, Tmem39a, Tmem39b, Tmem40, Tmem41a, Tmem41b,
Tmem42, Tmem43, Tmem44, Tmem45a, Tmem45b, Tmem47, Tmem50a, Tmem50b, Tmem51, Tmem52, Tmem53, Tmem54, Tmem59, Tmem59l, Tmem60, Tmem62, Tmem63a, Tmem63b, Tmem63c, Tmem64, Tmem65, Tmem67, Tmem68, Tmem69, Tmem70,
Tmem71, Tmem72, Tmem79, Tmem80, Tmem82, Tmem86a, Tmem86b, Tmem87a, Tmem87b, Tmem88, Tmem89, Tmem8b, Tmem9, Tmem94, Tmem95, Tmem97, Tmem98, Tmem9b, Tmf1, Tmie, Tmigd1, Tmigd3, Tmod1, Tmod2, Tmod3,
Tmod4, Tmpo, Tmppe, Tmprss11g, Tmprss13, Tmprss4, Tmprss5, Tmprss6, Tmprss7, Tmsb10, Tmsb15b1, Tmsb15b2, Tmsb15l, Tmsb4x, Tmt1a, Tmtc1, Tmtc2, Tmtc3, Tmtc4, Tmub1, Tmub2, Tmx1, Tmx2, Tmx3, Tmx4,
Tnc, Tnf, Tnfaip1, Tnfaip2, Tnfaip3, Tnfaip6, Tnfaip8, Tnfaip8l1, Tnfaip8l2, Tnfaip8l3, Tnfrsf10b, Tnfrsf11a, Tnfrsf12a, Tnfrsf13b, Tnfrsf13c, Tnfrsf14, Tnfrsf17, Tnfrsf18, Tnfrsf19, Tnfrsf1a, Tnfrsf1b, Tnfrsf21, Tnfrsf22, Tnfrsf23, Tnfrsf25,
Tnfrsf26, Tnfrsf4, Tnfrsf8, Tnfrsf9, Tnfsf10, Tnfsf12, Tnfsf13, Tnfsf13b, Tnfsf14, Tnfsf18, Tnfsf4, Tnfsf8, Tnfsf9, Tnfsfm13, Tnik, Tnip1, Tnip2, Tnip3, Tnk1, Tnk2, Tnks, Tnks2, Tnnc1, Tnnc2, Tnni1,
Tnni2, Tnni3, Tnni3k, Tnnt1, Tnnt2, Tnnt3, Tnpo1, Tnpo2, Tnpo3, Tnr, Tnrc18, Tnrc6a, Tnrc6b, Tnrc6c, Tns1, Tns2, Tns3, Tns4, Tnxb, Tob1, Tob2, Toe1, Togaram1, Togaram2, Tollip,
Tom1, Tom1l1, Tom1l2, Tomm20, Tomm20l, Tomm22, Tomm34, Tomm40, Tomm40l, Tomm5, Tomm6, Tomm7, Tomm70a, Tomt, Top1, Top1mt, Top2a, Top2b, Top3a, Top3b, Top6bl, Topaz1, Topbp1, Topors, Tor1a,
Tor1aip1, Tor1aip2, Tor1b, Tor2a, Tor3a, Tor4a, Tox, Tox2, Tox3, Tox4, Tp63, Tpbg, Tpbgl, Tpcn1, Tpcn2, Tpd52, Tpd52l1, Tpd52l2, Tpgs1, Tpgs2, Tph1, Tph2, Tpi1, Tpk1, Tpm1,
Tpm2, Tpm3, Tpm4, Tpmt, Tpp1, Tpp2, Tppp, Tppp3, Tpr, Tpra1, Tprg1l, Tprkb, Tprn, Tpsg1, Tpst1, Tpst2, Tpt1, Tpte, Tpx2, Tra2a, Tra2b, Trabd, Trabd2b, Trac, Tradd,
Traf1, Traf2, Traf3, Traf3ip2, Traf3ip3, Traf4, Traf5, Traf6, Traf7, Trafd1, Traip, Traj15, Traj16, Traj17, Traj18, Traj19, Traj2, Traj21, Traj22, Traj23, Traj24, Traj25, Traj26, Traj27, Traj3,
Traj30, Traj31, Traj32, Traj33, Traj34, Traj37, Traj4, Traj42, Traj49, Traj50, Traj53, Traj58, Traj6, Trak2, Tram1, Tram1l1, Tram2, Trank1, Trap1, Trappc1, Trappc10, Trappc11, Trappc12, Trappc13, Trappc14,
Trappc2, Trappc2b, Trappc2l, Trappc3, Trappc3l, Trappc4, Trappc6a, Trappc6b, Trappc8, Trappc9, Trat1, Trav10n, Trav13-2, Trav14-3, Trav15-1-dv6-1, Trav16, Trav17, Trav3-4, Trav4-4-dv10, Trav5-1, Trav6d-3, Trav6n-6, Trbc2, Trbj1-1, Trbj1-2,
Trbj1-4, Trbj1-5, Trbj1-6, Trbj1-7, Trbj2-1, Trbj2-2, Trbv1, Trbv12-1, Trbv12-2, Trbv13-1, Trbv13-2, Trbv13-3, Trbv15, Trbv19, Trbv2, Trbv21, Trbv23, Trbv3, Trbv31, Trcg1, Trdj2, Trdmt1, Trdv4, Trdv5, Treh,
Trem1, Trem2, Trem3, Treml1, Treml2, Treml4, Treml6, Trex1, Trf, Trgv6, Trgv7, Trh, Triap1, Trib1, Trib2, Trib3, Tril, Trim10, Trim11, Trim12a, Trim12c, Trim13, Trim14, Trim15, Trim16,
Trim17, Trim2, Trim21, Trim23, Trim24, Trim25, Trim26, Trim27, Trim28, Trim29, Trim3, Trim30a, Trim30b, Trim30d, Trim32, Trim34a, Trim34b, Trim35, Trim36, Trim37, Trim39, Trim41, Trim44, Trim45, Trim46,
Trim47, Trim5, Trim50, Trim52, Trim54, Trim55, Trim56, Trim58, Trim59, Trim6, Trim62, Trim63, Trim65, Trim67, Trim68, Trim69, Trim7, Trim71, Trim72, Trim8, Trim80, Trim9, Trio, Triobp, Trip10,
Trip11, Trip12, Trip13, Trip4, Trip6, Trir, Trit1, Trmo, Trmt1, Trmt10a, Trmt10b, Trmt10c, Trmt11, Trmt112, Trmt13, Trmt1l, Trmt2a, Trmt2b, Trmt44, Trmt5, Trmt6, Trmt61a, Trmt9b, Trmu, Trnau1ap,
Trnp1, Trnt1, Tro, Troap, Trp53, Trp53bp1, Trp53bp2, Trp53i11, Trp53i13, Trp53inp1, Trp53inp2, Trp53rka, Trp53rkb, Trp53tg5, Trp73, Trpc1, Trpc2, Trpc3, Trpc4, Trpc4ap, Trpc7, Trpm1, Trpm2, Trpm3, Trpm4,
Trpm5, Trpm6, Trpm7, Trpm8, Trps1, Trpt1, Trpv1, Trpv2, Trpv3, Trpv4, Trpv5, Trrap, Trub1, Trub2, Tsacc, Tsc1, Tsc2, Tsc22d1, Tsc22d2, Tsc22d3, Tsc22d4, Tsen15, Tsen2, Tsen34, Tsen54,
Tsfm, Tsg101, Tsga10, Tsga10ip, Tsga13, Tshr, Tshz1, Tshz2, Tshz3, Tsku, Tsn, Tsnax, Tsnaxip1, Tspan12, Tspan13, Tspan14, Tspan15, Tspan17, Tspan18, Tspan2, Tspan3, Tspan31, Tspan32, Tspan33, Tspan4,
Tspan5, Tspan6, Tspan7, Tspan8, Tspan9, Tspo, Tspo2, Tspoap1, Tspyl1, Tspyl2, Tspyl3, Tspyl4, Tspyl5, Tsr1, Tsr2, Tsr3, Tssc4, Tssk1b, Tssk3, Tssk6, Tst, Tstd1, Tstd2, Tstd3, Ttbk1,
Ttbk2, Ttc1, Ttc12, Ttc13, Ttc14, Ttc16, Ttc17, Ttc19, Ttc21a, Ttc21b, Ttc22, Ttc23, Ttc23l, Ttc24, Ttc27, Ttc28, Ttc3, Ttc32, Ttc33, Ttc34, Ttc36, Ttc38, Ttc39a, Ttc39b, Ttc39c,
Ttc39d, Ttc4, Ttc41, Ttc5, Ttc7, Ttc7b, Ttc8, Ttc9, Ttc9b, Ttc9c, Ttf1, Ttf2, Tti1, Tti2, Ttk, Ttl, Ttll1, Ttll10, Ttll11, Ttll12, Ttll13, Ttll3, Ttll4, Ttll5, Ttll6,
Ttll7, Ttll8, Ttll9, Ttn, Ttpa, Ttpal, Ttr, Ttyh1, Ttyh2, Ttyh3, Tub, Tuba1a, Tuba1b, Tuba1c, Tuba3a, Tuba4a, Tuba8, Tubb2a, Tubb2b, Tubb3, Tubb4a, Tubb4b, Tubb5, Tubb6, Tubd1,
Tube1, Tubg1, Tubg2, Tubgcp2, Tubgcp3, Tubgcp4, Tubgcp5, Tubgcp6, Tufm, Tuft1, Tulp1, Tulp2, Tulp3, Tulp4, Tunar, Tusc1, Tusc2, Tusc3, Tut1, Tut4, Tut7, Tvp23a, Tvp23b, Twf1, Twf2,
Twnk, Twsg1, Txk, Txlna, Txlnb, Txlng, Txn1, Txn2, Txndc11, Txndc12, Txndc15, Txndc16, Txndc17, Txndc2, Txndc5, Txndc8, Txndc9, Txnip, Txnl1, Txnl4a, Txnl4b, Txnrd1, Txnrd2, Txnrd3, Tyk2,
Tyms, Tyro3, Tyrobp, Tysnd1, Tyw1, Tyw2, Tyw3, Tyw5, Tzmp1, U2af1, U2af1l4, U2af2, U2surp, U90926, Uaca, Uap1, Uap1l1, Uba1, Uba2, Uba3, Uba5, Uba52, Uba6, Uba7, Ubac1,
Ubac2, Ubald1, Ubald2, Ubap1, Ubap2, Ubap2l, Ubash3a, Ubash3b, Ubb, Ubc, Ubd, Ube2a, Ube2b, Ube2c, Ube2d1, Ube2d2a, Ube2d3, Ube2e1, Ube2e2, Ube2e3, Ube2f, Ube2fb, Ube2g1, Ube2g2, Ube2h,
Ube2i, Ube2j1, Ube2j2, Ube2k, Ube2l3, Ube2l6, Ube2m, Ube2n, Ube2o, Ube2q1, Ube2q2, Ube2r2, Ube2s, Ube2t, Ube2u, Ube2v1, Ube2v2, Ube2w, Ube2z, Ube3a, Ube3b, Ube3c, Ube3d, Ube4a, Ube4b,
Ubfd1, Ubiad1, Ubl3, Ubl4a, Ubl5, Ubl7, Ublcp1, Ubn1, Ubn2, Ubox5, Ubp1, Ubqln1, Ubqln2, Ubqln3, Ubqln4, Ubr1, Ubr2, Ubr3, Ubr4, Ubr5, Ubr7, Ubtd1, Ubtd2, Ubxn1, Ubxn10,
Ubxn11, Ubxn2a, Ubxn2b, Ubxn4, Ubxn6, Ubxn7, Ubxn8, Uchl1, Uchl3, Uchl4, Uchl5, Uck1, Uck2, Uckl1, Ucn, Ucp2, Ucp3, Uevld, Ufc1, Ufd1, Ufl1, Ufm1, Ufsp1, Ufsp2, Ugcg,
Ugdh, Uggt1, Uggt2, Ugp2, Ugt1a1, Ugt1a10, Ugt1a6a, Ugt1a6b, Ugt3a1, Ugt8a, Uhmk1, Uhrf1, Uhrf2, Uimc1, Ulbp1, Ulk1, Ulk2, Ulk3, Ulk4, Umad1, Umps, Unc119, Unc119b, Unc13a, Unc13b,
Unc13c, Unc13d, Unc45a, Unc45b, Unc50, Unc5a, Unc5b, Unc5c, Unc5cl, Unc5d, Unc79, Unc80, Unc93b1, Uncx, Ung, Unk, Unkl, Uox, Upb1, Upf1, Upf2, Upf3a, Upf3b, Upk1a, Upk3a,
Upk3bl, Upp1, Upp2, Uprt, Uqcc1, Uqcc2, Uqcc3, Uqcc4, Uqcc5, Uqcc6, Uqcr10, Uqcr11, Uqcrb, Uqcrc1, Uqcrc2, Uqcrfs1, Uqcrh, Uqcrq, Urah, Urb1, Urb2, Urgcp, Urm1, Uroc1, Urod,
Uros, Usb1, Use1, Usf1, Usf2, Usf3, Ush1c, Ush1g, Ush2a, Ushbp1, Uso1, Usp1, Usp10, Usp11, Usp12, Usp13, Usp14, Usp15, Usp16, Usp18, Usp19, Usp2, Usp20, Usp21, Usp22,
Usp24, Usp25, Usp27x, Usp28, Usp29, Usp3, Usp30, Usp31, Usp32, Usp33, Usp34, Usp35, Usp36, Usp37, Usp38, Usp39, Usp4, Usp40, Usp42, Usp43, Usp44, Usp45, Usp46, Usp47, Usp48,
Usp49, Usp5, Usp50, Usp51, Usp53, Usp54, Usp6nl, Usp8, Usp9x, Uspl1, Ust, Utf1, Utp11, Utp14a, Utp14b, Utp15, Utp18, Utp20, Utp23, Utp25, Utp3, Utp4, Utp6, Uts2, Uts2b,
Uty, Uvrag, Uvssa, Uxs1, Uxt, Vac14, Vamp1, Vamp2, Vamp3, Vamp4, Vamp5, Vamp8, Vamp9, Vangl1, Vangl2, Vapa, Vapb, Vars1, Vars2, Vash1, Vash2, Vasn, Vasp, Vat1, Vat1l,
Vav1, Vav2, Vav3, Vax1, Vax2, Vbp1, Vcam1, Vcan, Vcf1, Vcf2, Vcl, Vcp, Vcpip1, Vcpkmt, Vdac1, Vdac2, Vdac3, Vdr, Vegfa, Vegfb, Vegfc, Vegfd, Veph1, Vezf1, Vezt,
Vgf, Vgll2, Vgll3, Vgll4, Vhl, Vil1, Vill, Vim, Vipas39, Vipr1, Vipr2, Virma, Vkorc1, Vkorc1l1, Vldlr, Vma12, Vma21, Vma22, Vmac, Vmn1r167, Vmn1r191, Vmn1r214, Vmn1r30, Vmn1r34, Vmn1r38,
Vmn1r4, Vmn1r40, Vmn1r65, Vmn2r100, Vmn2r107, Vmn2r87, Vmp1, Vnn3, Vopp1, Vpreb1a, Vpreb3, Vps11, Vps13a, Vps13b, Vps13c, Vps13d, Vps16, Vps18, Vps25, Vps26a, Vps26b, Vps26c, Vps28, Vps29, Vps33a,
Vps33b, Vps35, Vps35l, Vps36, Vps37a, Vps37b, Vps37c, Vps37d, Vps39, Vps41, Vps45, Vps4a, Vps4b, Vps50, Vps51, Vps52, Vps53, Vps54, Vps72, Vps8, Vps9d1, Vrk1, Vrk2, Vrk3, Vrtn,
Vsig10, Vsig8, Vsir, Vstm2a, Vstm2b, Vstm2l, Vstm4, Vstm5, Vta1, Vti1a, Vti1b, Vtn, Vwa1, Vwa2, Vwa3a, Vwa3b, Vwa5a, Vwa5b1, Vwa5b2, Vwa8, Vwc2l, Vwde, Vwf, Vxn, Wac,
Wapl, Wars1, Wars2, Was, Wasf1, Wasf2, Washc1, Washc2, Washc3, Washc4, Washc5, Wasl, Wbp1, Wbp11, Wbp1l, Wbp2, Wbp2nl, Wbp4, Wdcp, Wdfy1, Wdfy2, Wdfy3, Wdfy4, Wdhd1, Wdpcp,
Wdr1, Wdr11, Wdr12, Wdr13, Wdr17, Wdr18, Wdr19, Wdr24, Wdr25, Wdr26, Wdr27, Wdr3, Wdr31, Wdr33, Wdr35, Wdr36, Wdr37, Wdr38, Wdr4, Wdr41, Wdr43, Wdr44, Wdr45, Wdr45b, Wdr46,
Wdr47, Wdr48, Wdr5, Wdr53, Wdr54, Wdr55, Wdr59, Wdr5b, Wdr6, Wdr62, Wdr64, Wdr7, Wdr70, Wdr73, Wdr74, Wdr75, Wdr76, Wdr77, Wdr81, Wdr82, Wdr83, Wdr83os, Wdr86, Wdr89, Wdr90,
Wdr91, Wdr93, Wdr95, Wdsub1, Wdtc1, Wee1, Wee2, Wfdc1, Wfdc10, Wfdc12, Wfdc16, Wfdc17, Wfdc2, Wfdc21, Wfdc3, Wfdc5, Wfikkn1, Wfikkn2, Wfs1, Whamm, Whr1, Whrn, Wif1, Wipf1, Wipf2,
Wipf3, Wipi1, Wipi2, Wiz, Wls, Wnk1, Wnk2, Wnk4, Wnt1, Wnt10a, Wnt10b, Wnt11, Wnt2b, Wnt3a, Wnt4, Wnt5a, Wnt5b, Wnt6, Wnt7a, Wnt8a, Wnt9a, Wnt9b, Wrap53, Wrap73, Wrn,
Wrnip1, Wsb1, Wsb2, Wscd1, Wscd2, Wtap, Wtip, Wwc1, Wwc2, Wwox, Wwp1, Wwp2, Wwtr1, Xab2, Xaf1, Xbp1, Xcl1, Xdh, Xiap, Xirp1, Xirp2, Xk, Xkr4, Xkr5, Xkr6,
Xkr7, Xkr8, Xkr9, Xndc1, Xntrpc, Xpa, Xpc, Xpnpep1, Xpnpep2, Xpnpep3, Xpo1, Xpo4, Xpo5, Xpo6, Xpo7, Xpot, Xpr1, Xrcc1, Xrcc2, Xrcc3, Xrcc4, Xrcc5, Xrcc6, Xrn1, Xrn2,
Xrra1, Xtbd1, Xxylt1, Xylb, Xylt1, Xylt2, Yae1d1, Yaf2, Yap1, Yars1, Yars2, Ybey, Ybx1, Ybx2, Ybx3, Ydjc, Yeats2, Yeats4, Yes1, Yif1a, Yif1b, Yipf1, Yipf2, Yipf3, Yipf4,
Yipf5, Yipf6, Yipf7, Yjefn3, Yju2, Yju2b, Ykt6, Ylpm1, Yme1l1, Yod1, Ypel1, Ypel2, Ypel3, Ypel4, Ypel5, Yrdc, Ythdc1, Ythdf1, Ythdf2, Ythdf3, Ywhab, Ywhae, Ywhag, Ywhah, Ywhaq,
Ywhaz, Yy1, Yy2, Zan, Zap70, Zar1, Zbbx, Zbed3, Zbed4, Zbed6, Zbp1, Zbtb1, Zbtb10, Zbtb11, Zbtb12, Zbtb14, Zbtb16, Zbtb17, Zbtb18, Zbtb2, Zbtb20, Zbtb21, Zbtb22, Zbtb24, Zbtb25,
Zbtb26, Zbtb3, Zbtb32, Zbtb33, Zbtb34, Zbtb35, Zbtb37, Zbtb38, Zbtb39, Zbtb4, Zbtb40, Zbtb41, Zbtb42, Zbtb43, Zbtb44, Zbtb45, Zbtb46, Zbtb47, Zbtb48, Zbtb49, Zbtb5, Zbtb6, Zbtb7a, Zbtb7b, Zbtb7c,
Zbtb8a, Zbtb8os, Zbtb9, Zc2hc1a, Zc2hc1c, Zc3h10, Zc3h11a, Zc3h12a, Zc3h12b, Zc3h12c, Zc3h12d, Zc3h13, Zc3h14, Zc3h15, Zc3h18, Zc3h3, Zc3h4, Zc3h6, Zc3h7a, Zc3h7b, Zc3h8, Zc3hav1, Zc3hav1l, Zc3hc1, Zc4h2,
Zcchc10, Zcchc14, Zcchc17, Zcchc18, Zcchc2, Zcchc24, Zcchc3, Zcchc4, Zcchc7, Zcchc8, Zcchc9, Zcrb1, Zcwpw1, Zdbf2, Zdhhc1, Zdhhc12, Zdhhc13, Zdhhc14, Zdhhc15, Zdhhc16, Zdhhc17, Zdhhc18, Zdhhc19, Zdhhc2, Zdhhc20,
Zdhhc21, Zdhhc23, Zdhhc24, Zdhhc3, Zdhhc4, Zdhhc5, Zdhhc6, Zdhhc7, Zdhhc8, Zdhhc9, Zeb1, Zeb2, Zer1, Zfand1, Zfand2a, Zfand2b, Zfand3, Zfand4, Zfand5, Zfand6, Zfas1, Zfat, Zfc3h1, Zfhx2, Zfhx3,
Zfhx4, Zfp1, Zfp1003, Zfp1006, Zfp1007, Zfp1008, Zfp101, Zfp105, Zfp106, Zfp109, Zfp11, Zfp110, Zfp111, Zfp112, Zfp113, Zfp114, Zfp119a, Zfp119b, Zfp12, Zfp120, Zfp128, Zfp13, Zfp141, Zfp142, Zfp143,
Zfp146, Zfp148, Zfp157, Zfp160, Zfp169, Zfp174, Zfp180, Zfp182, Zfp184, Zfp185, Zfp189, Zfp2, Zfp202, Zfp207, Zfp212, Zfp213, Zfp217, Zfp219, Zfp229, Zfp235, Zfp236, Zfp239, Zfp24, Zfp248, Zfp251,
Zfp26, Zfp260, Zfp263, Zfp266, Zfp267, Zfp268, Zfp27, Zfp273, Zfp275, Zfp276, Zfp277, Zfp28, Zfp280b, Zfp280c, Zfp280d, Zfp281, Zfp282, Zfp286, Zfp287, Zfp292, Zfp296, Zfp3, Zfp30, Zfp300, Zfp316,
Zfp318, Zfp319, Zfp322a, Zfp324, Zfp326, Zfp329, Zfp334, Zfp335, Zfp341, Zfp346, Zfp35, Zfp354a, Zfp354b, Zfp354c, Zfp358, Zfp36, Zfp362, Zfp365, Zfp366, Zfp367, Zfp369, Zfp36l1, Zfp36l2, Zfp37, Zfp382,
Zfp383, Zfp384, Zfp385a, Zfp385b, Zfp385c, Zfp386, Zfp39, Zfp395, Zfp397, Zfp398, Zfp40, Zfp407, Zfp408, Zfp41, Zfp410, Zfp414, Zfp418, Zfp420, Zfp422, Zfp423, Zfp426, Zfp428, Zfp429, Zfp438, Zfp442,
Zfp444, Zfp446, Zfp449, Zfp451, Zfp454, Zfp455, Zfp456, Zfp457, Zfp458, Zfp459, Zfp46, Zfp462, Zfp467, Zfp472, Zfp473, Zfp493, Zfp503, Zfp507, Zfp51, Zfp511, Zfp512, Zfp512b, Zfp513, Zfp516, Zfp518a,
Zfp518b, Zfp521, Zfp523, Zfp524, Zfp526, Zfp532, Zfp536, Zfp54, Zfp541, Zfp551, Zfp553, Zfp558, Zfp560, Zfp563, Zfp566, Zfp568, Zfp57, Zfp574, Zfp575, Zfp579, Zfp58, Zfp580, Zfp583, Zfp592, Zfp593,
Zfp595, Zfp597, Zfp598, Zfp599, Zfp60, Zfp605, Zfp606, Zfp607a, Zfp607b, Zfp608, Zfp609, Zfp61, Zfp612, Zfp617, Zfp618, Zfp619, Zfp62, Zfp622, Zfp623, Zfp628, Zfp629, Zfp637, Zfp638, Zfp639, Zfp64,
Zfp641, Zfp644, Zfp646, Zfp65, Zfp652, Zfp653, Zfp655, Zfp658, Zfp661, Zfp663, Zfp664, Zfp667, Zfp668, Zfp672, Zfp677, Zfp68, Zfp687, Zfp688, Zfp689, Zfp69, Zfp691, Zfp692, Zfp696, Zfp697, Zfp7,
Zfp703, Zfp704, Zfp706, Zfp707, Zfp708, Zfp709, Zfp710, Zfp712, Zfp715, Zfp719, Zfp729a, Zfp729b, Zfp738, Zfp74, Zfp740, Zfp746, Zfp747, Zfp747l1, Zfp748, Zfp750, Zfp758, Zfp759, Zfp760, Zfp763, Zfp764,
Zfp764l1, Zfp768, Zfp770, Zfp771, Zfp772, Zfp773, Zfp777, Zfp781a, Zfp784, Zfp786, Zfp787, Zfp788, Zfp790, Zfp791, Zfp799, Zfp800, Zfp804a, Zfp808, Zfp809, Zfp81, Zfp810, Zfp811, Zfp819, Zfp82, Zfp820,
Zfp821, Zfp825, Zfp827, Zfp830, Zfp839, Zfp84, Zfp846, Zfp85, Zfp850, Zfp865, Zfp866, Zfp867, Zfp868, Zfp87, Zfp871, Zfp874a, Zfp874b, Zfp879, Zfp882, Zfp9, Zfp90, Zfp91, Zfp93, Zfp933, Zfp935,
Zfp936, Zfp937, Zfp938, Zfp94, Zfp940, Zfp941, Zfp942, Zfp943, Zfp944, Zfp945, Zfp946, Zfp947, Zfp948, Zfp949, Zfp950, Zfp951, Zfp952, Zfp953, Zfp954, Zfp956, Zfp957, Zfp958, Zfp959, Zfp960, Zfp961,
Zfp963, Zfp971, Zfp974, Zfp975, Zfp982, Zfp984, Zfp985, Zfp988, Zfp994, Zfp995, Zfpl1, Zfpm1, Zfr, Zfr2, Zfx, Zfyve1, Zfyve16, Zfyve19, Zfyve21, Zfyve26, Zfyve27, Zfyve28, Zfyve9, Zg16, Zgpat,
Zgrf1, Zhx1, Zhx2, Zhx3, Zic3, Zic4, Zik1, Zim1, Zkscan1, Zkscan14, Zkscan16, Zkscan17, Zkscan2, Zkscan3, Zkscan4, Zkscan5, Zkscan6, Zkscan7, Zkscan8, Zmat1, Zmat2, Zmat3, Zmat4, Zmat5, Zmiz1,
Zmiz2, Zmpste24, Zmym1, Zmym2, Zmym3, Zmym4, Zmym5, Zmym6, Zmynd10, Zmynd11, Zmynd12, Zmynd15, Zmynd19, Zmynd8, Znfx1, Zng1, Znhit1, Znhit2, Znhit3, Znhit6, Znrd2, Znrf1, Znrf2, Znrf3, Zp1,
Zp2, Zp3, Zpbp, Zpbp2, Zpld2, Zpr1, Zranb1, Zranb2, Zranb3, Zrsr2, Zrsr2-ps1, Zscan10, Zscan12, Zscan2, Zscan20, Zscan21, Zscan22, Zscan25, Zscan26, Zscan29, Zswim1, Zswim2, Zswim3, Zswim4, Zswim5,
Zswim6, Zswim7, Zswim8, Zswim9, Zup1, Zw10, Zwilch, Zwint, Zxdc, Zyg11a, Zyg11b, Zyx, Zzef1, Zzz3
